Organism: Mus musculus
Source: Gene Ontology annotations
Aspect: biological process
Evidence codes: IDA direct assay; IEA electronic annotation; IGI genetic interaction; IMP mutant phenotype; ISO sequence orthology; ISS sequence or structural similarity

Genes annotated directly (11):
- Crp (C-reactive protein, pentraxin-related): involved in, IEA; ISO
- Cxcl1 (C-X-C motif chemokine ligand 1): involved in, IDA (occurs in peritoneal macrophage) PMID:10725737
- Sod1 (superoxide dismutase 1, soluble): involved in, IEA; ISO
- F2rl1 (F2R like trypsin receptor 1): involved in, ISS; IEA; ISO
- Tgfb1 (transforming growth factor, beta 1): involved in, ISS; IEA; ISO
- Tyrobp (TYRO protein tyrosine kinase binding protein): involved in, IDA (occurs in hippocampal formation; causally upstream of positive regulation of microglial cell mediated cytotoxicity; occurs in microglial cell) PMID:18685038
- Fpr2 (formyl peptide receptor 2): involved in, IGI with UniProtKB:P05067-PRO_0000000092 (occurs in neutrophil) PMID:11316806
- Prkcd (protein kinase C, delta): involved in, ISS; IEA; ISO
- Syk (spleen tyrosine kinase): involved in, IEA; ISO
- Gstp1 (glutathione S-transferase, pi 1): involved in, IMP PMID:11408560
- Itgam (integrin alpha M): involved in, IDA (occurs in hippocampal formation; occurs in microglial cell; causally upstream of positive regulation of microglial cell mediated cytotoxicity) PMID:18685038; IMP (occurs in midbrain; occurs in glial cell; has input Ncf1; part of cellular response to stress) PMID:18981141; ISO

Genes annotated directly: involved in, ISO (14):
Agt, App, Cd177, Clec7a, Egfr, Gnai3, Hvcn1, Il18, Itgb2, Itgb2l, Lypd10, Lypd11, Mapt, Nox1

Genes annotated directly: involved in, ISO; IEA (4):
- Cyba (cytochrome b-245, alpha polypeptide)
- Gnai2 (G protein subunit alpha i2)
- Agtr1a (angiotensin II receptor, type 1a)
- Elavl1 (ELAV like RNA binding protein 1)

Complexes and other annotated entities (1):
- Integrin alphaM-beta2 complex: involved in, IMP (occurs in midbrain; occurs in glial cell; part of cellular response to stress) PMID:18981141

GO term: positive regulation of superoxide anion generation
Any process that activates or increases the frequency, rate or extent of enzymatic generation of superoxide by a cell.
Identifier: GO:0032930
Synonyms: positive regulation of superoxide release; up regulation of superoxide release; up-regulation of superoxide release; upregulation of superoxide release
Parent terms: is a regulation of superoxide anion generation; is a positive regulation of reactive oxygen species metabolic process
Regulates: positively regulates superoxide anion generation
